Phenotype: convergent extension involved in notochord morphogenesis
Species: Danio rerio
Database: ZFIN single-gene phenotypes, by affected structure or process
Description: Any convergent extension that is involved in notochord morphogenesis.
Identifier: GO:1904126
Parent terms: is a convergent extension involved in gastrulation; is a convergent extension involved in organogenesis; part of notochord morphogenesis
Aspect: biological process

Genes whose perturbation gives this phenotype (3):
- lurap1 (leucine rich adaptor protein 1): (process quality) lurap1<sdu20/sdu20> ZDB-PUB-171109-4
- ptk7a (protein tyrosine kinase 7a): (decreased process quality) ptk7a<udm400/udm400>; udm401Tg ZDB-PUB-241018-17
- socs4 (suppressor of cytokine signaling 4): (disrupted) WT + MO2-socs4 ZDB-PUB-220226-8
